CGN
Homo sapiens, miEAA, miRTarBase mature

microRNAs (23):
hsa-miR-620, hsa-miR-4306, hsa-miR-451b, hsa-miR-6771-3p, hsa-miR-202-3p, hsa-miR-19b-3p, hsa-miR-143-5p, hsa-miR-1270, hsa-miR-3663-5p, hsa-miR-9-5p, hsa-miR-7110-3p, hsa-miR-4644, hsa-miR-5192, hsa-miR-125b-5p, hsa-miR-4531, hsa-miR-6131, hsa-miR-186-5p, hsa-miR-185-5p, hsa-miR-548e-5p, hsa-miR-3944-5p, hsa-miR-4705, hsa-miR-6793-3p, hsa-miR-3163
